Saquinavir
Homo sapiens, Harmonizome dataset DrugBank Drug Targets

Link: http://www.drugbank.ca/drugs/DB01232
Set type: drug
Association: protein-drug associations by manual literature curation
Measurement: association by literature curation

Genes (10):
- ABCC1 (ATP binding cassette subfamily C member 1 (ABCC1 blood group))
- ABCC2 (ATP binding cassette subfamily C member 2)
- ABCG2 (ATP binding cassette subfamily G member 2 (JR blood group))
- ALB (albumin)
- CYP11A1 (cytochrome P450 family 11 subfamily A member 1)
- CYP3A7 (cytochrome P450 family 3 subfamily A member 7)
- ORM1 (orosomucoid 1)
- SLC22A1 (solute carrier family 22 member 1)
- SLCO1A2 (solute carrier organic anion transporter family member 1A2)
- SLCO1B1 (solute carrier organic anion transporter family member 1B1)
